Cell type: Pro-angiogenic macrophage, Bone
Species: Mus musculus
Database: CellMarker 2.0
Papers: Endothelial proteolytic activity and interaction with non-resorbing osteoclasts mediate bone elongation. Nature cell biology 2019 (PMID 30936475)
Tissue: Bone
Condition: normal

Marker genes (2):
- Nrp1 (neuropilin 1): experiment (PMID 30936475)
- Tek (TEK receptor tyrosine kinase): reported as Tie2; experiment (PMID 30936475)
